# DDR1 (discoidin domain receptor tyrosine kinase 1)

Organism: Homo sapiens
Source: KEA3, Cheng.KSIN library
Content: kinase-substrate interactions compiled by Cheng and colleagues

Substrates (22):
ABI2, ASAP3, CAMKK1, CHEK1, FEV, HSFX1, MBNL3, MDFI, MTA1, NELFB, NEUROD1, PER1, PHB2, POLK, PPP1R13L, PRKACA, RPS6KA2, SOX10, XPO1, ZIC4, ZNF32, ZNF606
